Organism: Xenopus tropicalis
Source: Gene Ontology annotations
Aspect: biological process
Evidence codes: IEA electronic annotation

Genes annotated directly (3):
- cad (carbamoyl-phosphate synthetase 2, aspartate transcarbamylase, and dihydroorotase): acts upstream of or within, IEA
- dhodh (dihydroorotate dehydrogenase (quinone)): acts upstream of or within, IEA
- umps (uridine monophosphate synthetase): acts upstream of or within, IEA

GO term: 'de novo' UMP biosynthetic process
The chemical reactions and pathways resulting in the formation of UMP, uridine monophosphate, starting with the synthesis of (S)-dihydroorotate from bicarbonate; UMP biosynthesis may either occur via reduction by quinone, NAD+ or oxygen.
Identifier: GO:0044205
Synonyms: 'de novo' UMP biosynthesis
Parent terms: is a UMP biosynthetic process
